Organism: Mus musculus
Source: MSigDB 2026.2.Mm, GO biological process

Members (7):
- Cib1 (calcium and integrin binding 1)
- Thpo (thrombopoietin)
- Stat5a (signal transducer and activator of transcription 5A)
- Jak2 (Janus kinase 2)
- Rbm15 (RNA binding motif protein 15)
- Mpl (Mpl proto-oncogene, thrombopoietin receptor)
- Sh2b3 (SH2B adaptor protein 3)

Gene list: GOBP_THROMBOPOIETIN_MEDIATED_SIGNALING_PATHWAY
thrombopoietin-mediated signaling pathway
Exact source: GO:0038163
